# KLF5-20875108

Organism: Mus musculus
Source: Enrichr library ESCAPE
Set type: gene sets from embryonic stem cell studies: binding targets, perturbation responses, interactions and screen hits
Resource: http://www.maayanlab.net/ESCAPE/

Up-regulated or higher (75):
1700097N02Rik, AA409316, Abca1, Abcb1b, Adora1, Ap1m2, Apobec2, Arhgap8, ARL6IP3, Ass1, Bbs2, Bcam, Bmp4, Cd9, Celf4, Clmb, Cth, Cxcl16, Cyp2s1, Deptor, Dgka, Dsg2, Efemp1, Ehmt2, Emp1,
Eno3, Epha2, Epop, F5, Fam13c, Fgf17, Galnt3, Gjb3, Gjb5, Gna14, Gpx2, Grtp1, Hbb-bh1, Hck, Hmces, Hopx, Htra1, Igfbp3, Il1rn, Klf5, Klk1b21, Krt17, Lamb3, Lamc2, Laptm5,
Ltbp4, Mpzl2, Mras, Msc, Nedd4l, Nf2, Ngfr, Niban1, Nr0b1, Ntn1, Perp, Plet1, Pole3, Pura, Rnase4, Serpinb6c, Serpinb9b, Sfn, Sp5, Sirt4, Slc44a1, Slc6a8, Tcl1, Tgm1, Trim2

Down-regulated or lower (238):
Ier5, Insm1, Cdk5r2, Cacna2d2, Btg1, Ctla2b, Sptbn1, Itgav, Irx3, Tgfbi, Glipr1, Ppp3ca, Bach1, Macroh2a3, Dtna, Mycl, Gnb4, Nfil3, Gap43, Btbd17, Pappa, Hsd11b2, Prickle1, Sh3gl3, Sema3e,
Map1b, Slit2, Arhgef28, Dll1, Stmn4, Tpm2, Fads3, Jak2, Limd2, LOC100045988, Carhsp1, Mmp2, Bin1, Ldhb, Gzme, Cd40, Pea15a, Gal, Fus, LOC100047339, Marcks, Phc2, Frmd6, Csf1, Plcd1,
Zic2, Card19, Gpc3, Cxcl11, Peg12, Cnn2, Ccn1, Tgfb1i1, Otx2, Rgs2, Tgfb2, Cdh10, Gata2, Cgnl1, Cdkn2b, Cdh2, Fbxo32, Thbd, Prdm5, Tshz1, Igfbp5, Pcdh8, Fbn2, Ccn4, Sall2,
Myo1b, Ei24, Prom1, Sox4, Id4, Mmd, Vim, Gpsm1, Hmga2, Col1a1, Ddc, Runx1, Ltbp1, Cyp1b1, Ccng2, St6gal1, Ebf2, F3, Map7d1, Rasl11b, Zyx, Mpdz, Grb10, Adam12, Col5a2,
Plcg2, Pdzrn3, Pdgfb, Csn3, Cdc42ep1, Kdr, Cotl1, Pcsk2, Lrrk1, Cxcl12, Pitx2, Ptx3, LOC640441, Stambpl1, Ccn2, Cemip2, Ankrd1, Tcim, Ints6, Nhsl1, Spop, Itpr1, Neurod1, Vcan, Gadd45g,
Nrip1, Zbtb18, Apbb2, Prss23, Wt1, Etv6, Acsl4, Slc22a23, Ctla2a, Rgs16, Tpbg, Wnt5a, Nrcam, Ndn, Maff, Nova1, Col5a1, Edn1, Kif5c, Elk3, Anxa5, Fabp7, Cntf, Flt1, Specc1,
Acot1, Hoxa3, Tmem98, Tnc, Nts, Fez2, Cd248, Syt11, Thbs1, Parm1, Sytl2, Foxa1, Lrrn1, Smim48, Camkk2, Cnn1, Sel1l3, Hmgn5, Errfi1, Nrep, Dbndd2, Hes6, Btg2, Serp1, Slc40a1,
Edn2, LOC100045707, Pmp22, Cxcl10, Atp7a, Chd7, Cd200, Efnb2, Nrp1, Cadm1, Oaz2, Kif21a, LOC100044533, Ugcg, Alcam, Nrk, Nxn, Dnmt3a, Kitl, Adam19, Rgs4, Sh3bgrl, Rab2a, Col1a2, Ets1,
Vcam1, Atf3, Mcam, Tubb3, Shroom3, Rpl13, Bcar1, Dkk1, Acta2, Serpine1, Hoxb2, Tpm1, C79267, Plekhg2, Yaf2, Fzd2, Fyttd1, Pthlh, Serpine2, Prph, Cald1, Igfbp7, Zeb2, Farp1, Fads1,
Auts2, Cttnbp2nl, Bmp2, Plac1, Cap2, Itga7, Lix1, Cachd1, Tnfaip6, AW548124, Pls3, Mfhas1, Gdnf

Study: PMID:20875108
